immunodeficiency 37
Xenopus laevis, Alliance of Genome Resources disease annotations

A combined T cell and B cell immunodeficiency characterized by hypogammaglobulinemia with profoundly reduced memory B cells and memory T cells and increased numbers of circulating naive lymphocytes that has material basis in homozygous or compound heterozygous mutation in the BCL10 gene on chromosome 1p22.3.

Identifier: DOID:0111939
Synonyms: IMD37
Parent terms: is a autosomal recessive disease; is a combined T cell and B cell immunodeficiency
Evidence codes: IEA electronic annotation

Associated genes (2):
- bcl10.L (BCL10, immune signaling adaptor L homeolog): implicated via orthology, IEA based on BCL10 (Hsa)
- bcl10.S (BCL10, immune signaling adaptor S homeolog): implicated via orthology, IEA based on BCL10 (Hsa)
